Transcription factor: ETS1 (ETS proto-oncogene 1, transcription factor)
Species: Homo sapiens
Database: ChEA3 tissue library, pancreas
Content: genes co-expressed with the factor in samples of this tissue

Co-expressed genes (300):
S1PR1 HECA PALM2AKAP2 MSN MBD2 SNRK ARHGAP31 RASSF5 BICRAL BCL6B IK RIPK1 GRAP PPP1R16B NOP14 SNX18 SAP30L PRKCH GNA13 RPL23AP42 EIF4E3 SH2B3 BCL2 RAB8B ERG
CSGALNACT2 PDE4B JCAD CNOT6L MYCT1 UBE2J1 NFATC2 PPP3R1 FCHO2 RP11-438J1.1 LRCH1 LPL CYRIA GIMAP6 SMAP2 ARHGEF6 CCNY USP12 RNF19B GIT2 SF3A1 CASC3 CEP120 GIMAP5 AC013264.1
SETD3 BCL2L11 GIMAP7 FYN CDC42SE2 TRAK2 RPS27 C1orf115 IKZF1 ZCCHC2 BCL2L2-PABPN1 SIN3A TNF ETV3 ARHGAP25 PECAM1 LYN UBE2Q1 YY1AP1 ELK3 ELK4 MKRN1 CDYL2 TBX21 EPC2
CD52 CYTIP NRF1 GIMAP4 ADPRH KDR CD48 CX3CR1 LCP2 ZNF317 RASSF3 SASH3 KDM1B STK17B BMX JAK1 SWAP70 KCTD10 TBCEL GIMAP8 ZEB2 PRKCQ IRF2 TAGAP GZMH
GZMB EVI2B FBXL3 NKG7 ELF1 DOCK4 TAF5L FGFBP2 TRAT1 ZEB1 NCOA5 CD93 RAPGEF1 MSL2 MTMR10 GVINP1 CLEC10A GYPB HCLS1 GAB2 PTPRA MEF2C MYRIP PIK3CG MIER1
APBB1IP PTP4A2 CDYL GYPC JAZF1 NIN ZMAT2 STX11 LSM14A CYFIP2 FAM107B TRAPPC10 BPGM SSH1 THEMIS RP11-849F2.7 DCAF12 CALCRL CLIC2 C19orf38 RASSF2 GPR4 GZMA FAM13B FCHSD2
OR2C3 HIPK3 TATDN2 DOCK2 ATXN1L KCTD20 LCP1 C21orf91 ECSCR RP11-673E1.3 KLF13 IRF4 PPM1A TTLL11 NFATC3 TCP11L2 CCL14 PTPRCAP PPP2R5C MBNL3 GNGT2 ASXL2 NACA ANKRD13A CD86
SF3B2 EPAS1 AL078584.1 TRAC RP11-543P15.1 FOXJ2 STRN ERBIN URI1 CD247 MEOX2 TAB2 GAPT GYPA THAP12 IFNG TMEM71 GFI1 FAM107A LY86 ITGA4 GAB3 CEACAM21 LIN54 AIF1
DIAPH1 FNBP1 TENT5C GPR174 ZNF831 CD2 DPP8 ABI1 GMFG FHIP2A ZNF800 HBA2 STK10 PREX1 KLRB1 RNF11 GOLGA8O HBA1 MSX2P1 H4C13 MRPS31P4 ANP32B FCRL6 DOCK10 MNDA
TNMD NCOA3 CYBB CAMK4 CCR5 HIPK1 MDFIC S100A9 TRAF3IP3 KBTBD8 CISH HOXD8 CDK17 ADGRL4 KLRC4-KLRK1 PRF1 FBXO7 LTA FTH1P22 TMEM100 GIMAP1 SCAF8 NCF2 SLC10A6 PRDM1
SHOC2 WASHC2C BNIP2 PLEK IL16 CD53 MED13L GNLY IPCEF1 FAM117A TIPE2 L3MBTL3 MAPKAPK2 GIMAP2 RNF144B FLI1 RCSD1 NCR3 SNX20 TRIM21 GNA14 ZNF366 CD8A BZW1P2 USP7
TFEC LILRA4 ANKRD40 BTLA CALHM6 TRGC1 FCGR3A PTPN22 FOXN3 SH2D1A SP140 GPR65 ABI3 HNRNPM VCPIP1 TUBGCP3 RASA2 ABCD2 SLA FABP4 SKAP1 PRKD3 ZCCHC7 VAPB TXLNB
